# chromosome, telomeric repeat region

Organism: Candida parapsilosis CDC317
Source: Gene Ontology annotations
Aspect: cellular component
Evidence codes: IEA electronic annotation

A complex of DNA and protein that seals the end of a chromosome. The telomeric repeat DNA consists of simple tandemly repeated sequences specific for each species. Typically one strand is G-rich and the other C-rich. The G-rich strand forms a 3'-terminal overhang, the length of which varies with species. The single strand overhang is bound by a variety of proteins, including telomere capping proteins that bind to the single-stranded DNA and seal the telomeric loop.

Genes annotated directly: located in, IEA (13):
PIF1 MCM2 MEC1 POL3 TBF1 DNA2 SMX4 RFA1 POL1 POL2 MRE11 CAS1 DDC1

Further genes annotated to more specific terms (1):
- TEN1 (Ten1p)

Identifier: GO:0140445
Parent terms: is a chromosome, telomeric region
Child terms with annotated genes: telomere cap complex (1)
